Gene list: H3K36me3 keratinocyte hg19
Species: Homo sapiens
Database: Enrichr library ENCODE Histone Modifications 2015
Set type: genes marked by a histone modification in a cell type, from ChIP-seq
Resource: http://genome.ucsc.edu/ENCODE/downloads.html

Genes (2651):
AACS, AAR2, AARSD1, ABCA15P, ABCA7, ABCB10, ABCB6, ABCE1, ABHD11, ABHD16B, ABT1, ACAA1, ACAA2, ACACA, ACAD10, ACAD11, ACAD8, ACAD9, ACADM, ACADS, ACADVL, ACAP3, ACAT1, ACAT2, ACD,
ACKR4, ACO2, ACOT2, ACTB, ACTG1, ACTR6, ACTR8, ADAMTS13, ADARB1, ADCY10, ADCY3, ADCY4, ADH5, ADHFE1, ADI1, ADIG, ADM5, ADNP, ADPRHL1, ADRA1B, ADRM1, ADSL, ADSS2, AEBP2, AFG3L2,
AFMID, AGAP3, AGER, AGPS, AHCTF1, AIFM1, AIFM2, AIMP1, AIP, AJUBA, AKR7A2P1, AKT1S1, ALG12, ALG5, ALKBH1, ALKBH3, AMDHD2, AMMECR1L, AMOTL1, AMOTL2, AMT, AMY2B, ANAPC1, ANAPC10, ANAPC2,
ANAPC4, ANAPC5, ANAPC7, ANGPTL8, ANKMY1, ANKRD13D, ANKRD30BL, ANKRD36BP1, ANO8, ANP32A, ANP32B, ANP32E, AOC2, AP1S1, AP2A1, AP2A2, AP2M1, AP2S1, AP4B1, AP5B1, APEH, APMAP, APOBEC3C, APOBEC3D, APOE,
APRG1, AQP3, ARF3, ARF5, ARF6, ARFRP1, ARG2, ARHGAP1, ARHGAP35, ARHGDIA, ARHGDIB, ARHGDIG, ARHGEF10, ARHGEF11, ARHGEF12, ARHGEF16, ARHGEF18, ARHGEF26, ARHGEF40, ARL10, ARL3, ARL4C, ARL4D, ARL5B, ARL6IP4,
ARL8A, ARMCX2, ARMCX3, ARMCX6, ARMH3, ARPP19, ARSA, ARTN, ASAP2, ASPSCR1, ATF1, ATF2, ATF4, ATF5, ATF6, ATF7, ATG3, ATG5, ATG7, ATIC, ATL2, ATL3, ATN1, ATP5F1A, ATP5F1C,
ATP5IF1, ATP5ME, ATP5MF, ATP5MF-PTCD1, ATP6AP1, ATP6V0A1, ATP6V0B, ATP6V0C, ATP6V1G2, ATRN, ATRX, ATXN7L3B, AUP1, AURKAP1, AVPI1, B3GALT4, B3GNT8, B4GALNT3, B4GALT2, B9D1, BACC1, BACE1-AS, BACH1, BAK1, BANF1,
BANP, BAP1, BARHL1, BAX, BAZ1A, BAZ1B, BAZ2A, BCKDK, BCL10, BCL2L2, BCL2L2-PABPN1, BCL3, BCL9L, BCR, BET1, BET1L, BEX3, BFAR, BGLAP, BHLHE40, BICDL3P, BLTP2, BORCS8, BORCS8-MEF2B, BRD1,
BRD4, BRF2, BRICD5, BRMS1L, BRWD1, BRWD3, BTBD1, BTBD19, BTBD3, BTBD6, BTBD7, BTF3, BTF3L4, BTG2, BTN2A1, BTN2A3P, C10orf55, C10orf88, C10orf95, C11orf42, C11orf68, C15orf62, C18orf32, C19orf25, C19orf33,
C19orf48P, C1orf122, C1orf52, C1orf74, C21orf91-OT1, C22orf39, C22orf46P, C2orf76, C4orf36, C4orf46, C6orf62, C9orf40, CA2, CA5BP1, CAAP1, CACNB3, CACUL1, CALR, CAMTA2, CANT1, CAP1, CASP2, CASP6, CATSPER2, CATSPER4,
CATSPERQ, CATSPERT, CAV2, CBLC, CBR1, CCAR1, CCBE1, CCDC137, CCDC142, CCDC183, CCDC61, CCDC71, CCDC9B, CCL20, CCN1, CCNG1, CCNL2, CCNT1, CCT3, CCT5, CCT6A, CD109, CD2BP2, CD320, CD68,
CDC27, CDC42BPB, CDC42SE1, CDCA4, CDCA5, CDH24, CDK10, CDK4, CDK9, CDKN2A-AS1, CDKN2AIP, CDV3, CEBPD, CEMP1, CENPB, CENPN, CENPQ, CEP104, CEP43, CERT1, CES2, CETN2, CFAP251, CFAP57, CFL1,
CHAC1, CHD3, CHEK1, CHML, CHMP1A, CHMP1B, CHMP2A, CHMP4A, CHTF18, CHTOP, CIAO2B, CIAO3, CIART, CIC, CIDEB, CIRBP, CIRBP-AS1, CITED2, CITED4, CLASRP, CLDN15, CLDND1, CLIP1, CLN5, CLP1,
CLPTM1L, CLSTN1, CLSTN3, CMC2, CNBP, CNKSR1, CNN2, CNOT12, CNPPD1, CNPY2, CNPY3, CNTD1, CNTF, CNTRL, COA3, COA4, COL10A1, COMMD6, COPS6, COPS7A, COQ8B, CORO1B, CORO6, COX10, COX20,
COX5B, COX7A1, COX8A, CPEB2, CPEB3, CPEB4, CPT1B, CPTP, CRACR2B, CRB3, CREB1, CRELD1, CRELD2, CRIPT, CROCC, CROCCP2, CRTC2, CRYBB3, CRYM, CRYZ, CS, CSAD, CSF2, CSKMT, CSNK1A1,
CSNK1G1, CSTF2T, CTAGE7P, CTDNEP1, CTNNBL1, CTNS, CTRL, CTSA, CTSV, CTSZ, CTTNBP2NL, CTXN1, CUEDC2, CUL4A, CUZD1, CWC25, CXCL1, CXCL3, CYB561D1, CYB561D2, CYB5R1, CYB5R2, CYB5R3, CYBA, CYC1,
CYCSP52, CYP27C1, CYP4V2, CYTH2, DANCR, DAPK3, DAZAP2, DBI, DCAF11, DCAF12, DCAF13, DCAF17, DCLRE1B, DCPS, DCTPP1, DDA1, DDAH2, DDI2, DDIT4, DDN, DDX19B, DDX23, DDX52, DDX56, DECR2,
DEF6, DELE1, DEMA1, DENND6A, DERA, DESI1, DFFB, DGCR11, DHCR7, DHFR, DHFR2, DHRS1, DHRS11, DHRS4-AS1, DHX58, DHX8, DHX9, DKFZP586I1420, DLG4, DMAC2, DMAC2L, DMWD, DNAAF2, DNAAF5, DNAJB1,
DNAJB2, DNAJB7, DNAJB9, DNAJC25, DNAJC25-GNG10, DNALI1, DND1, DNHD1, DNPEP, DOC2GP, DOCK1, DOCK9, DOK3, DONSON, DPH3P1, DPH7, DPM3, DPRXP4, DQX1, DRAP1, DRC9, DSE, DSG2, DTX2P1-UPK3BP1-PMS2P11, DUS3L,
DUSP1, DUSP23, DUSP28, DUSP3, DUSP6, DUSP7, DVL2, DXO, DYNLRB1, DYNLT4, DYRK1B, E2F4, EAF1, EBLN2, EBP, ECM1, EDEM2, EDF1, EEF1A1, EEF1E1, EEF2, EFHD2, EGR1, EHF, EIF1,
EIF1AD, EIF2D, EIF2S3, EIF3D, EIF3G, EIF3H, EIF3J, EIF3K, EIF4A1, EIF4A2, EIF4EBP1, EIF4EBP3, EIF4G2, EIF5, ELAC1, ELAC2, ELMO3, ELP6, EMC6, EMC9, EMD, EME1, EMG1, ENAH, ENC1,
ENTPD6, ENTREP3, EPM2AIP1, EPN1, EPPK1, ERAL1, ERCC1, ERCC2, ERH, ERICH1, ERRFI1, ESD, ESRRA, ETFDH, EWSR1, EXO5, EXOSC3, EXOSC4, EXOSC6, EXOSC8, EXOSC9, F3, FADD, FAF1, FAF2,
FAM110C, FAM111A, FAM111B, FAM131A, FAM174C, FAM193A, FAM204A, FAM216A, FAM32A, FAM50A, FAM89B, FAN1, FANCD2, FAT2, FAU, FBLL1, FBRS, FBRSL1, FBXL6, FBXL9P, FBXO10, FBXO2, FBXO22-AS1, FBXO31, FBXO44,
FBXO45, FBXO5, FBXO6, FBXW4P1, FCER1G, FCSK, FDXR, FECH, FERMT3, FERRY3, FGFBP1, FILIP1L, FIS1, FIZ1, FKBP11, FKBP1AP1, FKSG29, FLAD1, FLJ12825, FLJ21408, FLJ41484, FLJ42393, FLJ46257, FLNB, FOS,
FOSL1, FOXO3B, FPGS, FRYL, FSCN3, FST, FSTL3, FTH1, FTL, FTO, FTSJ1, FTX, FUBP3, FUS, FUZ, FXN, FYN, FZD5, GABARAP, GABPB1, GABPB1-IT1, GADD45A, GADD45B, GADD45GIP1, GAK,
GALNS, GALNT4, GALNT6, GALR2, GALR3, GAN, GAPVD1, GAS8-AS1, GATC, GATD1, GBA1, GBA2, GBF1, GDI1, GEMIN7, GET3, GFER, GFM1, GFPT1, GGA3, GGH, GIGYF1, GIGYF2, GJB4, GJC2,
GK5, GLA, GLMP, GLRX5, GLUD1, GLYATL3, GMIP, GMPPA, GNL3, GNMT, GNPTG, GOLGA2, GOLGA7, GON4L, GP1BA, GPAA1, GPALPP1, GPHA2, GPI, GPKOW, GPN2, GPN3, GPR135, GPR146, GPR21,
GPRC5D, GPS1, GPS2, GPX1, GPX8, GRAMD2A, GRINA, GSDMB, GSKIP, GSTO2, GSTP1, GTF2F2, GTF2H1, GTF3A, GTF3C2, GTF3C5, GTPBP6, GZMM, H2AC6, H2BC4, H3-3B, H3C6, H4C9, HAPSTR1, HASPIN,
HAUS3, HAUS4, HBEGF, HCG25, HCG4, HDAC1, HDAC10, HDAC2, HDAC3, HDAC4, HDAC6, HDAC7, HDAC8, HDDC2, HDHD3, HEATR1, HECTD3, HERPUD2, HES1, HEXIM2, HHIPL1, HHIPL2, HIF1A-AS2, HIF1AN, HIGD1A,
HIGD1B, HIGD2A, HILPDA, HINT1, HINT2, HINT3, HIRIP3, HLA-E, HLA-L, HMCES, HMGN2P46, HMGN4, HNRNPA1, HNRNPA1P10, HNRNPUL2-BSCL2, HOMEZ, HOOK2, HOXA4, HOXA9, HOXC8, HP1BP3, HPS1, HPS5, HRAS, HSD11B2,
HSF2BP, HSH2D, HSP90AB1, HSPA5, HSPA8, HTRA2, HTT-AS, HYAL2, HYAL3, HYOU1, ICMT, ID1, IER3, IER3IP1, IER5, IFFO1, IFFO2, IFI27L2, IFI35, IFITM10, IFRD2, IGF2BP2-AS1, IGFL3, IGFLR1, IGSF3,
IKBKG, IL10RB, IL11RA, IL1A, IL1B, IL1R1, IL6ST, IMP4, IMPDH2, INE1, INHBA, INKA1, INO80B, INO80B-WBP1, INO80C, INO80E, INSIG1, INTS11, IRF2BP2, IRF3, IRF9, IRS1, ISG20, ISG20L2, ISYNA1,
ITCH, ITGA3, ITPA, ITPKC, IZUMO1, JARID2, JDP2, JMJD1C, JMJD6, JMJD8, JRK, JUN, JUP, KAT14, KAT5, KAT8, KATNB1, KBTBD4, KBTBD6, KBTBD7, KCNAB3, KCND1, KCNIP2, KCNJ14, KCNK7,
KCTD17, KCTD4, KDM6B, KIAA0930, KIAA1586, KLF6, KLHDC9, KLHL36, KLHL42, KLHL9, KLK8, KRABD2, KRCC1, KRI1, KRT10, KRT10-AS1, KRT14, KRT15, KRT17, KRT5, KRT6A, KRT6B, KRT8, KRTCAP2, KRTCAP3,
L2HGDH, LAG3, LAMTOR2, LAMTOR5, LARP7, LASP1, LAT, LBX2, LCMT2, LDLR, LEAP2, LETMD1, LHB, LHFPL2, LIAS, LIME1, LINC00273, LINC00515, LINC02210, LINC02878, LIPT2, LITATS1, LMF2, LMLN, LMNA,
LOC100128338, LOC100128361, LOC100128531, LOC100129250, LOC100129550, LOC100130197, LOC100130348, LOC100130357, LOC100130581, LOC100130691, LOC100130705, LOC100130880, LOC100130894, LOC100130899, LOC100131067, LOC100131096, LOC100131193, LOC100132273, LOC100133311, LOC100133315, LOC100189589, LOC100192204, LOC100216001, LOC100271836, LOC100272217,
LOC100287042, LOC100288123, LOC100288637, LOC100288778, LOC100288911, LOC100289511, LOC100379224, LOC100505624, LOC100505658, LOC100505815, LOC100505894, LOC100506046, LOC100506233, LOC100506314, LOC100506469, LOC100506472, LOC100506540, LOC100506548, LOC100506713, LOC100506994, LOC100507117, LOC100507246, LOC100507300, LOC100507331, LOC100507346,
LOC100507589, LOC100630918, LOC100859930, LOC143666, LOC144438, LOC147804, LOC148189, LOC148413, LOC150197, LOC158572, LOC221442, LOC254100, LOC284009, LOC284080, LOC284801, LOC285456, LOC285954, LOC286059, LOC286135, LOC339803, LOC339874, LOC388906, LOC400236, LOC400238, LOC400657,
LOC401320, LOC401397, LOC401588, LOC439990, LOC440600, LOC554223, LOC641467, LOC642852, LOC644961, LOC645212, LOC646862, LOC727677, LOC728024, LOC728643, LOC728730, LOC728758, LOC729678, LOC729799, LOC730091, LOC730102, LOC730227, LOC93622, LRATD2, LRP5L, LRRC1,
LRRC4, LRRC49, LRRC69, LRRD1, LRRK1, LRRN4CL, LSM11, LSM7, LTB4R, LTB4R2, LTBR, LTV1, LYL1, LYSET, LZIC, LZTR1, MAB21L2, MAGOHB, MALSU1, MAMDC4, MAML1, MAML2, MAN2B1, MANBAL, MAP1LC3B,
MAP1S, MAP2K7, MAP3K11, MAP4K2, MAPDA, MAPKBP1, MAPRE1, MAT2A, MATN1, MBD1, MCCD1, MCEE, MCM5, MCM7, MDC1, MDFI, MDH1, MDH2, MDP1, MEA1, MEAF6, MED11, MED18, MED22, MED24,
MED7, MELTF-AS1, METTL23, METTL5, METTL6, METTL8, MFAP4, MFAP5, MGAT2, MGAT5, MGC16142, MGC72080, MGRN1, MIF-AS1, MIF4GD, MINK1, MIR101-2, MIR103A1, MIR103A2, MIR103B1, MIR103B2, MIR106B, MIR107, MIR1204, MIR1205,
MIR1224, MIR1229, MIR1231, MIR1236, MIR1237, MIR1238, MIR1248, MIR125A, MIR1262, MIR1278, MIR1282, MIR1291, MIR1292, MIR1304, MIR1306, MIR130A, MIR130B, MIR1322, MIR135A1, MIR135B, MIR140, MIR141, MIR144, MIR1469, MIR148A,
MIR150, MIR1539, MIR15A, MIR16-1, MIR17, MIR17HG, MIR185, MIR186, MIR18A, MIR1909, MIR1910, MIR1913, MIR1914, MIR193B, MIR194-1, MIR195, MIR196A2, MIR1976, MIR198, MIR19A, MIR19B1, MIR200A, MIR200B, MIR200C, MIR205,
MIR205HG, MIR20A, MIR21, MIR2110, MIR2116, MIR215, MIR22, MIR221, MIR222, MIR2355, MIR23A, MIR23AHG, MIR23B, MIR24-1, MIR24-2, MIR2467, MIR25, MIR26A1, MIR26A2, MIR26B, MIR27A, MIR27B, MIR2861, MIR301B, MIR302A,
MIR302B, MIR302C, MIR302D, MIR3064, MIR3074, MIR30E, MIR3115, MIR3121, MIR3122, MIR3124, MIR3125, MIR3126, MIR3127, MIR3128, MIR3130-1, MIR3130-2, MIR3136, MIR3138, MIR3140, MIR3145, MIR3146, MIR3148, MIR3153, MIR3157, MIR3162,
MIR3165, MIR3173, MIR3175, MIR3176, MIR3177, MIR3178, MIR3182, MIR3184, MIR3187, MIR3192, MIR3193, MIR3197, MIR31HG, MIR320A, MIR320E, MIR324, MIR328, MIR33A, MIR33B, MIR34A, MIR3605, MIR3609, MIR3613, MIR3614, MIR3618,
MIR3619, MIR3620, MIR3648-1, MIR3658, MIR3661, MIR367, MIR3687, MIR374A, MIR374B, MIR374C, MIR3909, MIR3916, MIR3918, MIR3936, MIR3939, MIR3940, MIR3942, MIR3944, MIR3960, MIR421, MIR424, MIR4256, MIR4258, MIR4260, MIR4262,
MIR4269, MIR4271, MIR4273, MIR4279, MIR4280, MIR4284, MIR4288, MIR429, MIR4292, MIR4296, MIR4299, MIR4315-1, MIR4315-2, MIR4326, MIR4426, MIR4427, MIR4449, MIR4458, MIR4467, MIR4482, MIR4492, MIR4517, MIR451A, MIR451B, MIR452,
MIR4531, MIR4647, MIR4648, MIR4653, MIR4656, MIR4657, MIR4658, MIR4659A, MIR4659B, MIR4664, MIR4667, MIR4672, MIR4685, MIR4688, MIR4690, MIR4691, MIR4700, MIR4701, MIR4706, MIR4707, MIR4709, MIR4711, MIR4712, MIR4721, MIR4723,
MIR4728, MIR4730, MIR4732, MIR4737, MIR4742, MIR4743, MIR4745, MIR4746, MIR4747, MIR4749, MIR4751, MIR4754, MIR4755, MIR4757, MIR4761, MIR4762, MIR4766, MIR4769, MIR4777, MIR4782, MIR4797, MIR4800, MIR497, MIR497HG, MIR503,
MIR503HG, MIR5047, MIR505, MIR545, MIR548AA1, MIR548K, MIR553, MIR555, MIR567, MIR570, MIR589, MIR590, MIR602, MIR612, MIR614, MIR621, MIR624, MIR635, MIR637, MIR643, MIR644A, MIR647, MIR661, MIR663A, MIR663B,
MIR671, MIR7-1, MIR708, MIR744, MIR769, MIR877, MIR922, MIR92A1, MIR92B, MIR93, MIR936, MIR939, MIR941-1, MIR941-2, MIR941-3, MIR941-4, MIR99B, MIRLET7A1, MIRLET7A2, MIRLET7BHG, MIRLET7D, MIRLET7E, MIRLET7F1, MIRLET7G, MIS12,
MITD1, MLF2, MLL4, MLLT10P1, MLLT11, MLX, MMP14, MMUT, MOAP1, MON1A, MON1B, MORN1, MPHOSPH10, MPRIP, MPST, MPZL2, MRFAP1, MRGBP, MRI1, MRPL11, MRPL12, MRPL20, MRPL24, MRPL27, MRPL28,
MRPL3, MRPL33, MRPL36, MRPL39, MRPL41, MRPL43, MRPL46, MRPL49, MRPL50, MRPL53, MRPL55, MRPL9, MRPS11, MRPS16, MRPS2, MRPS21, MRPS26, MRPS7, MRS2P2, MSH4, MSL2, MSL3B, MSMP, MSRB2, MST1R,
MT1E, MT1X, MT2A, MTCL1, MTCL2, MTERF1, MTO1, MTRFR, MTRNR2L2, MTX1, MUTYH, MVB12A, MVD, MVP, MXD4, MXRA7, MYC, MYG1, MYL12B, MYL5, MYNN, N4BP1, N4BP2L1, NAA10, NAA38,
NAA80, NABP1, NABP2, NACC1, NAE1, NAP1L4, NAPRT, NAT14, NAXE, NBPF10, NDOR1, NDUFA6, NDUFA7, NDUFAF4, NDUFAF5, NDUFB2, NDUFB4, NDUFS3, NDUFV3, NECAB3, NEDD4, NEK1, NEK2, NEK3, NEK4,
NEK5, NEK6, NEK7, NEK9, NELFB, NELFCD, NEMF, NEMP2, NENF, NET1, NEU1, NEU3, NEU4, NEURL2, NFATC2IP, NFKBIA, NFKBIL1, NFS1, NGDN, NGLY1, NHLH1, NIFK, NIT1, NIT2, NKIRAS1,
NLK, NLRC3, NLRC4, NLRC5, NMD3, NME4, NOC2L, NOL6, NOP10, NOP56, NOP9, NOTCH2NLA, NOXA1, NPB, NPFF, NPHP3-ACAD11, NPPA-AS1, NPRL2, NR1D1, NR1D2, NR1H2, NR1H3, NR2C1, NR2C2, NR2C2AP,
NR2E3, NRN1L, NSDHL, NSG1, NSMCE1, NSMCE4A, NSMF, NSUN2, NSUN3, NSUN4, NSUN5, NT5C, NT5C1B, NT5C1B-RDH14, NTAQ1, NUAK1, NUAK2, NUCB1, NUCLEOLIN, NUDCD1, NUDCD2, NUDCD3, NUDT16, NUFIP1, NUPR1,
NXF1, OAS1, OAZ3, OCIAD1, OCIAD2, ODAD3, OFD1, OIP5-AS1, OR10S1, OR2T1, ORAI1, ORAI2, ORAI3, ORC3, OS9, OSBPL3, OSBPL7, OSGEP, OSTC, OTUB1, OVCA2, OXLD1, OXSM, P2RY11, P4HB,
PA2G4P4, PAAF1, PABPN1, PACS1, PAF1, PAN2, PANK2, PAQR7, PARD3, PARD6A, PARK7, PARP1, PARP2, PARP3, PARP4, PARP6, PARP9, PARVA, PARVB, PASK, PATZ1, PAWR, PAX4, PAXX, PBRM1,
PBXIP1, PCBP1, PCBP1-AS1, PCED1A, PCED1B, PCGF1, PCK2, PCNA-AS1, PDCD2, PDE12, PDPK1, PDRG1, PER1, PER3, PERP, PEX12, PFDN2, PGLS, PGM3, PHB2, PHF20, PHF23, PHF5A, PHF7, PHLDA1,
PHLDA3, PHLDB2, PHLPP2, PHYKPL, PIAS1, PIAS3, PIAS4, PIBF1, PIEZO1, PIGF, PIGY, PILRB, PIP4K2B, PIP4K2C, PIP4P1, PIP5KL1, PITPNC1, PLAU, PLCH2, PLEKHJ1, PLGRKT, PLK2, PLK3, PLPP5, PMAIP1,
PMF1, PMF1-BGLAP, PMM2, PMS2CL, PMS2P1, PNRC2, POFUT2, POLD2, POLD4, POLDIP2, POLDIP3, POLE, POLK, POLN, POLR2G, POLR2H, POLR2I, POMGNT1, POP1, POP5, POP7, PORCN, POT1, PPA2, PPAN,
PPAN-P2RY11, PPAT, PPCS, PPDPF, PPFIA1, PPIF, PPIL6, PPM1F, PPM1M, PPOX, PPP1CA, PPP1R15A, PPP1R16A, PPP1R37, PPP1R3F, PPP2CA, PPP3CA-DT, PPP4C, PPP4R1L, PPP6C, PRAG1, PRCC, PRDX2, PRDX5, PREB,
PRELID3A, PRELID3B, PRICKLE2, PRKCSH, PRMT1, PRMT2, PRMT2IP, PRMT3, PRMT5, PRMT6, PRMT7, PRO0611, PROCA1, PROSER2, PROSER3, PRR14, PRR22, PRRC1, PRRT2, PRXL2A, PSENEN, PSMB3, PSMB4, PSMB5, PSMB6,
PSMB8, PSMC3, PSMC3IP, PSMC4, PSMC5, PSMD2, PSMD3, PSME3, PSME3IP1, PSPC1, PTGER1, PTHLH, PTMA, PTOV1, PTPN11, PTPRA, PTPRCAP, PURA, PURB, PUS1, PYCARD, PYCR1, PYCR2, PYGO2, QARS,
QPCTL, QRFP, QRICH1, QSER1, RAB22A, RAB3D, RAB3GAP1, RAB3GAP2, RAB5B, RABAC1, RABEP1, RABEP2, RABEPK, RABGAP1, RABGGTA, RABGGTB, RACK1, RAD23A, RAD51AP1, RAD54L2, RAD9A, RALY, RAN, RAPGEFL1, RARS2,
RBBP7, RBM15, RBM15B, RBM23, RBM3, RBM42, RBM8A, RBP5, RC3H1, RCCD1, RDH10, RDH14, RDH5, REC8, RECQL5, RELA, RELB, REP15, RER1, RFC4, RFNG, RFX3, RFX5, RFXANK, RGL4,
RGP1, RHBDD2, RHBDD3, RHBDL1, RHOB, RHOD, RHOT2, RIBC1, RIC8A, RILP, RILPL1, RIMKLB, RIN1, RING1, RIPK1, RMDN3, RNASE7, RNASEH2C, RNASEK, RNASEK-C17orf49, RND3, RNF10, RNF113A, RNF151, RNF152,
RNF167, RNF181, RNF19B, RNF214, RNF31, RNF5P1, RNH1, RNU12, ROCK1P1, ROMO1, RPA4, RPL10, RPL10A, RPL11, RPL13, RPL13A, RPL13AP5, RPL14, RPL15, RPL17, RPL17-C18orf32, RPL18, RPL18A, RPL19, RPL21,
RPL21P28, RPL23, RPL23A, RPL23AP32, RPL23AP53, RPL23AP64, RPL26, RPL27, RPL28, RPL29, RPL3, RPL30, RPL32, RPL34, RPL35, RPL35A, RPL36A, RPL36A-HNRNPH2, RPL36AL, RPL37, RPL37A, RPL38, RPL39, RPL41, RPL5,
RPL7, RPL7A, RPL7L1, RPL8, RPL9, RPLP0, RPLP1, RPLP2, RPP25L, RPS10, RPS10-NUDT3, RPS11, RPS12, RPS13, RPS14, RPS16, RPS19, RPS19BP1, RPS2, RPS21, RPS23, RPS25, RPS26, RPS27, RPS28,
RPS29, RPS3, RPS3A, RPS5, RPS6, RPS6KA4, RPS8, RPS9, RPSA, RPUSD1, RPUSD3, RRAGA, RRP1, RRP8, RSPH6A, RSPRY1, RSRP1, RTEL1-TNFRSF6B, RTL6, RTL8A, RTL8C, RTN4, RUFY3, RUNDC1, RUNX1,
RUSC1, RXFP4, S100A10, S100A11, S100A13, S100A2, S100A3, S100A4, S100A6, S100PBP, SACK1H, SAP30BP, SARNP, SARS2, SART1, SART3, SAT1, SBF2, SCAMP1, SCAMP3, SCARNA1, SCARNA10, SCARNA11, SCARNA12, SCARNA13,
SCARNA15, SCARNA16, SCARNA18, SCARNA21, SCARNA27, SCARNA4, SCARNA5, SCARNA6, SCARNA7, SCARNA8, SCARNA9L, SCD, SCFD1, SCML1, SCN1B, SCYL1, SDF2L1, SDHD, SEBOX, SEC14L1, SELENOF, SELENOO, SELENOT, SELENOW, SELPLG,
SEM1, SEPHS2, SERBP1, SERPINB13, SERPINB8, SERPINE1, SET, SETD1A, SETDB1, SF3A2, SF3A3, SF3B4, SFN, SFXN1, SFXN2, SFXN4, SFXN5, SGPL1, SGSM3, SH2D3A, SH3BP5L, SH3TC1, SH3TC2, SHKBP1, SHLD2,
SHPK, SHPRH, SIDT2, SIGMAR1, SIPA1L1, SIPA1L3, SIRT6, SIRT7, SLBP, SLC12A6, SLC13A3, SLC16A1, SLC16A2, SLC16A3, SLC16A4, SLC16A8, SLC20A1, SLC25A11, SLC25A21, SLC25A22, SLC25A23, SLC25A24, SLC25A25, SLC25A32, SLC25A5,
SLC25A5-AS1, SLC2A4RG, SLC30A6, SLC35A5, SLC35B2, SLC35E1, SLC35F6, SLC35H1, SLC38A2, SLC38A6, SLC39A14, SLC39A9, SLC3A2, SLC50A1, SLC52A2, SLC67A1-AS, SLC7A6OS, SLED1, SLIRP, SLMAP, SLMO2-ATP5E, SMAGP, SMC1A, SMDT1, SMG7,
SMG7-AS1, SMIM15, SMPD2, SMPD4, SMUG1, SMURF2, SNAI2, SNAI3-AS1, SNAP23, SNAPC2, SNAPC5, SNHG1, SNHG10, SNHG12, SNHG15, SNHG20, SNHG29, SNHG7, SNHG8, SNHG9, SNORA1, SNORA10, SNORA11, SNORA11B, SNORA12,
SNORA13, SNORA14A, SNORA16A, SNORA16B, SNORA17A, SNORA17B, SNORA18, SNORA20, SNORA21, SNORA22, SNORA23, SNORA24, SNORA25, SNORA26, SNORA27, SNORA28, SNORA29, SNORA2A, SNORA2B, SNORA2C, SNORA30, SNORA31, SNORA32, SNORA33, SNORA36A,
SNORA36C, SNORA37, SNORA38, SNORA38B, SNORA3B, SNORA4, SNORA40, SNORA41, SNORA44, SNORA46, SNORA47, SNORA48, SNORA49, SNORA50A, SNORA50C, SNORA51, SNORA52, SNORA53, SNORA54, SNORA55, SNORA56, SNORA57, SNORA58, SNORA59A, SNORA59B,
SNORA5A, SNORA5B, SNORA5C, SNORA6, SNORA60, SNORA61, SNORA62, SNORA63, SNORA64, SNORA65, SNORA66, SNORA67, SNORA68, SNORA69, SNORA70, SNORA70D, SNORA70F, SNORA71A, SNORA71B, SNORA71C, SNORA71D, SNORA71E, SNORA72, SNORA74A, SNORA75,
SNORA77, SNORA78, SNORA79, SNORA7A, SNORA7B, SNORA8, SNORA80A, SNORA80E, SNORA81, SNORA84, SNORA9, SNORD10, SNORD100, SNORD101, SNORD102, SNORD103B, SNORD105, SNORD105B, SNORD110, SNORD116-10, SNORD116-11, SNORD117, SNORD119, SNORD12, SNORD121B,
SNORD123, SNORD124, SNORD126, SNORD127, SNORD12B, SNORD12C, SNORD138, SNORD139, SNORD15A, SNORD15B, SNORD16, SNORD17, SNORD18A, SNORD18B, SNORD18C, SNORD19, SNORD19B, SNORD1A, SNORD1B, SNORD1C, SNORD2, SNORD20, SNORD21, SNORD22, SNORD23,
SNORD24, SNORD25, SNORD26, SNORD27, SNORD28, SNORD29, SNORD30, SNORD31, SNORD32A, SNORD33, SNORD34, SNORD35A, SNORD35B, SNORD36A, SNORD36B, SNORD36C, SNORD37, SNORD38A, SNORD38B, SNORD41, SNORD42A, SNORD42B, SNORD43, SNORD44, SNORD45A,
SNORD45B, SNORD45C, SNORD46, SNORD47, SNORD49A, SNORD49B, SNORD4A, SNORD4B, SNORD5, SNORD50A, SNORD50B, SNORD51, SNORD52, SNORD54, SNORD55, SNORD56, SNORD57, SNORD58A, SNORD58B, SNORD58C, SNORD59B, SNORD6, SNORD60, SNORD61, SNORD63,
SNORD65, SNORD66, SNORD68, SNORD69, SNORD7, SNORD71, SNORD72, SNORD73A, SNORD74, SNORD75, SNORD76, SNORD77, SNORD78, SNORD79, SNORD8, SNORD80, SNORD81, SNORD82, SNORD83A, SNORD83B, SNORD86, SNORD87, SNORD88A, SNORD88B, SNORD88C,
SNORD89, SNORD90, SNORD91A, SNORD91B, SNORD95, SNORD96A, SNORD97, SNORD99, SNPH, SNRNP200, SNRNP70, SNRPD2, SNU13, SNX16, SNX18, SNX33, SOCS3, SOCS4, SOD2, SOX9, SPACA6, SPACDR, SPAG7, SPATA17, SPATA20,
SPATA21, SPATA24, SPATA25, SPATA31G1, SPATA33, SPATS2L, SPDYA, SPEF1, SPG21, SPHAR, SPMIP5, SPMIP6, SPPL2B, SPR, SPRED3, SPRYD3, SPTAN1, SPTBN2, SRD5A1, SREBF1, SRRM5, SRRT, SRSF5, SRSF6, SS18L1,
SS18L2, SSNA1, SSR2, SSR4, ST20-AS1, ST20-MTHFS, ST7-AS1, ST7-AS2, STARD3, STARD7, STEAP3, STING1, STIP1, STOML2, STON2, STRIP2, STUB1, STX4, SUMO4, SUOX, SUPT16H, SWI5, SYCE1L, SYDE1, SYF2,
SYT5, SYVN1, TACC3, TACSTD2, TAF1, TAF10, TAF15, TAF1C, TAF7, TANC2, TANGO6, TAOK2, TARDBP, TARS1, TARS2, TAS2R19, TAS2R3, TAS2R30, TAS2R5, TAX1BP3, TBC1D16, TBC1D17, TBC1D22A, TBC1D3, TBC1D3F,
TBCB, TBCK, TBK1, TBXA2R, TCEA1, TCF20, TCTN2, TENT5B, TERF2, TESK1, TET3, TEX13B, TEX22, TEX261, TFAM, TFCP2L1, TFE3, TFPI2, TFPT, TGFBRAP1, TGM1, THAP10, THAP5, THBS1, THEM4,
THG1L, THOC5, THOC6, TIAL1, TICAM2, TIGD2, TIMCC, TIMM10, TIMM17A, TIMM8B, TIMP1, TINAGL1, TK1, TKT, TLCD1, TLCD2, TM2D1, TM2D2, TM2D3, TM7SF2, TMED10P1, TMED6, TMED9, TMEM106A, TMEM115,
TMEM120A, TMEM126A, TMEM129, TMEM139, TMEM141, TMEM143, TMEM147, TMEM14C, TMEM14EP, TMEM161B, TMEM167A, TMEM167B, TMEM170A, TMEM177, TMEM179B, TMEM185B, TMEM186, TMEM203, TMEM208, TMEM223, TMEM230, TMEM69, TMEM97, TMOD4, TMSB10,
TNFRSF10B, TNFRSF10D, TNFRSF12A, TNFRSF25, TNK2, TNNI2, TNS4, TOB2, TOE1, TOM1, TOMM40, TOMM5, TOR1AIP1, TOR4A, TP53I3, TPD52L2, TPI1, TPM1, TPM4, TPST2, TRAF7, TRAPPC14, TRAPPC2, TRAPPC2L, TRAPPC5,
TREX1, TRIAP1, TRIM13, TRIM41, TRIM44, TRIM5, TRIM56, TRIM65, TRIOBP, TRMT1, TRMT112, TRMT5, TRMT61A, TRMT61B, TRNAU1AP, TSACC, TSC22D1, TSLIG1, TSNARE1, TSPYL1, TSR3, TSSC4, TSSK1B, TSSK2, TSSK4,
TST, TSTD1, TTC21A, TTC31, TTC32, TTC33, TTC9C, TUBA1B, TUBA1C, TUBA4A, TUBA4B, TUBB2A, TUBB4B, TUBGCP2, TUBGCP6, TUFM, TULP3, TULP4, TUSC2, TWNK, TXN, TXN2, TXNDC12, TXNIP, TXNL4A,
TXNRD3, TYMP, TYMSOS, TYRO3P, TYW3, U2AF1L4, UBA1, UBA52, UBA6-DT, UBAC2, UBAC2-AS1, UBB, UBC, UBE2C, UBE2J2, UBE2L3, UBE2V1, UBE3C, UBFD1, UBL5, UBQLN4, UBXN1, UCKL1-AS1, UCN, UFM1,
UFSP1, UGCG, UGDH, UGP2, UIMC1, ULK3, UNC119, UNC13D, UPF3A, UPP1, UQCR10, USF2, USP21, USP27X, USP40, USP46, USP6NL, UTP14A, UTP14C, UTP25, VAMP2, VAMP5, VAT1, VCPIP1, VEGFB,
VMA12, VMA22, VPS11, VPS18, VPS25, VRK1, VRK2, VRK3, VRTN, VSIR, WAPL, WDHD1, WDR18, WDR37, WDR53, WDR5B, WDR6, WDR83, WDR83OS, WDR89, WDR97, WDSUB1, WNK1, WNK4, WWP1,
WWP2, XBP1, XG, XGY2, XRCC1, XRCC6, YJEFN3, YOD1, YRDC, YTHDF3, ZBED2, ZBTB1, ZBTB24, ZBTB25, ZBTB45, ZC2HC1B, ZC3H10, ZC3H12A, ZCCHC9, ZFP36L1, ZFP36L2, ZFP62, ZFP92, ZFPL1, ZGLP1,
ZGRF1, ZKSCAN8, ZMAT2, ZMAT5, ZMIZ2, ZMYND12, ZNF134, ZNF181, ZNF189, ZNF195, ZNF205-AS1, ZNF211, ZNF213, ZNF217, ZNF226, ZNF281, ZNF283, ZNF302, ZNF320, ZNF34, ZNF37A, ZNF383, ZNF407, ZNF408, ZNF417,
ZNF431, ZNF436, ZNF444, ZNF446, ZNF48, ZNF480, ZNF500, ZNF501, ZNF510, ZNF511, ZNF513, ZNF524, ZNF544, ZNF550, ZNF558, ZNF562, ZNF567, ZNF581, ZNF584, ZNF593, ZNF596, ZNF609, ZNF619, ZNF627, ZNF644,
ZNF646, ZNF649, ZNF655, ZNF674, ZNF680, ZNF689, ZNF696, ZNF699, ZNF7, ZNF740, ZNF764, ZNF768, ZNF772, ZNF773, ZNF777, ZNF778, ZNF785, ZNF787, ZNF8, ZNF865, ZNHIT2, ZNRD2, ZPR1, ZSCAN12P1, ZSWIM1,
ZYX
